Organism: Mus musculus
Source: MSigDB 2026.2.Mm, GO biological process

Members (7):
Cep295, Ppp1r35, Poc1b, Cpap, Cep120, Vps4b, Ccdc15

Set: GOBP_POSITIVE_REGULATION_OF_CENTRIOLE_ELONGATION
positive regulation of centriole elongation
Exact source: GO:1903724
